# Genetic reflex epilepsy

Organism: Homo sapiens
Source: Enrichr library Rare Diseases AutoRIF Gene Lists
Set type: genes associated with a disease
Resource: https://amp.pharm.mssm.edu/geneshot/

Genes (84):
- ABR (ABR activator of RhoGEF and GTPase)
- AHR (aryl hydrocarbon receptor)
- ALDH5A1 (aldehyde dehydrogenase 5 family member A1)
- ANK2 (ankyrin 2)
- ARHGEF1 (Rho guanine nucleotide exchange factor 1)
- ARHGEF9 (Cdc42 guanine nucleotide exchange factor 9)
- ATM (ATM serine/threonine kinase)
- AVP (arginine vasopressin)
- BRAT1 (BRCA1 associated ATM activator 1)
- BRCA1 (BRCA1 DNA repair associated)
- BRD2 (bromodomain containing 2)
- BSG (basigin (Ok blood group))
- CA1 (carbonic anhydrase 1)
- CA2 (carbonic anhydrase 2)
- CA3 (carbonic anhydrase 3)
- CAMK2D (calcium/calmodulin dependent protein kinase II delta)
- CHD2 (chromodomain helicase DNA binding protein 2)
- CNR1 (cannabinoid receptor 1)
- DPT (dermatopontin)
- EGR1 (early growth response 1)
- EGR2 (early growth response 2)
- EGR3 (early growth response 3)
- ELF4 (E74 like ETS transcription factor 4)
- EPM2A (EPM2A glucan phosphatase, laforin)
- F2 (coagulation factor II, thrombin)
- FMR1 (fragile X messenger ribonucleoprotein 1)
- FOS (Fos proto-oncogene, AP-1 transcription factor subunit)
- FST (follistatin)
- GABRB3 (gamma-aminobutyric acid type A receptor subunit beta3)
- GLRA1 (glycine receptor alpha 1)
- GLRB (glycine receptor beta)
- GPHN (gephyrin)
- GPI (glucose-6-phosphate isomerase)
- GRIN2A (glutamate ionotropic receptor NMDA type subunit 2A)
- GRM4 (glutamate metabotropic receptor 4)
- GRM5 (glutamate metabotropic receptor 5)
- HCN2 (hyperpolarization activated cyclic nucleotide gated potassium and sodium channel 2)
- HPX (hemopexin)
- KAT6A (lysine acetyltransferase 6A)
- KCNA1 (potassium voltage-gated channel subfamily A member 1)
- KCNMA1 (potassium calcium-activated channel subfamily M alpha 1)
- KCNN1 (potassium calcium-activated channel subfamily N member 1)
- KCNN2 (potassium calcium-activated channel subfamily N member 2)
- KCNN3 (potassium calcium-activated channel subfamily N member 3)
- KCNQ2 (potassium voltage-gated channel subfamily Q member 2)
- KY (kyphoscoliosis peptidase)
- LGI1 (leucine rich glioma inactivated 1)
- LIN7A (lin-7 cell polarity scaffold A)
- MAL (mal, T cell differentiation protein (MAL blood group))
- MAP2 (microtubule associated protein 2)
- MBP (myelin basic protein)
- MECP2 (methyl-CpG binding protein 2)
- MMUT (methylmalonyl-CoA mutase)
- MTOR (mechanistic target of rapamycin kinase)
- NAV1 (neuron navigator 1)
- NEDD4 (NEDD4 E3 ubiquitin protein ligase)
- NEDD4L (NEDD4 like E3 ubiquitin protein ligase)
- NEUROG2 (neurogenin 2)
- PAH (phenylalanine hydroxylase)
- PHOX2B (paired like homeobox 2B)
- PLA2G6 (phospholipase A2 group VI)
- POMC (proopiomelanocortin)
- PTPN5 (protein tyrosine phosphatase non-receptor type 5)
- RHO (rhodopsin)
- RP2 (RP2 activator of ARL3 GTPase)
- SCN1A (sodium voltage-gated channel alpha subunit 1)
- SCN1B (sodium voltage-gated channel beta subunit 1)
- SCNM1 (sodium channel modifier 1)
- SLC25A16 (solute carrier family 25 member 16)
- SLC29A3 (solute carrier family 29 member 3)
- SLC30A8 (solute carrier family 30 member 8)
- SLC6A5 (solute carrier family 6 member 5)
- SRI (sorcin)
- SV2A (synaptic vesicle glycoprotein 2A)
- SYN1 (synapsin I)
- TECTA (tectorin alpha)
- THY1 (Thy-1 cell surface antigen)
- TNR (tenascin R)
- TRIO (trio Rho guanine nucleotide exchange factor)
- TRPC4 (transient receptor potential cation channel subfamily C member 4)
- TRPV1 (transient receptor potential cation channel subfamily V member 1)
- UGT8 (UDP glycosyltransferase 8)
- VDAC2 (voltage dependent anion channel 2)
- WWOX (WW domain containing oxidoreductase)
